# HB53 (AT5G66700) (part 3 of 3)

Organism: Arabidopsis thaliana
Source: AGRIS AtRegNet

DAP-seq targets, PMID 27203113, continued:
AT4G20220, TAA1, AT1G31875, AT5G60980, HIPL2, AT3G44160, LBD25, AT2G25025, AT2G03350, AT1G62695, PHO1, NIP4;2, RTFL2, AT5G54010, AT3G42542, AT4G18920, AT1G51320, AT5G38020, TBL16, AT1G65845, AT5G67411, TRP1, DMS11, PKL, AT2G03955,
AT2G16630, HWS, MYB15, AT3G60972, AT1G48730, OBP4, CASP3, AT2G39360, AT4G38900, AT2G01990, AT3G43175, AT2G12640, RNEE/G, AT3G49230, RBOHB, AT4G27850, AT1G78470, AT2G03700, OFP15, A/N-InvC, AT5G60700, BG5, GSO1, ENT6, AT1G44045,
AT1G18390, AT2G22890, AT5G32569, AT3G21690, GlcNAc1pUT1, CRU2, HO2, MLP-300B, AT1G56220, HDG11, SWN, AT5G34920, P5CS1, AT5G60190, XYL1, MBD7, MIR403, CLE41, AT5G28785, AT3G50651, AT3G10980, AT1G56385, AT2G34340, QWRF4, AT3G44140,
AT2G07880, AT5G55640, MYB62, HB-2, AT1G69526, AT3G05936, CYP79A4P, AT5G37478, AT3G25880, ADS1, AT5G15200, AT5G23840, AT1G26795, AT2G39950, AT2G14830, AT4G11393, AT1G54445, AT4G03376, AT5G19110, AT5G03220, CLPR4, AT3G57157, AT5G46100, CML11, AT3G23370,
MSH2, AT2G46050, RAP2.7, HRS1, TL29, ENP, AT2G19010, AT1G77525, AT1G52200, PFA-DSP1, AT2G28870, AT3G24216, AT5G35023, AT4G33740, WRKY75, AT5G20700, SPO11-2, AT1G31850, AT3G62907, PTM, CYP71A19, AT4G34170, AT3G43730, AT1G61270, FUM2,
AT3G57380, AT3G51171, DEG4, AT2G28690, AT3G19370, AT3G48400, AT1G05950, AT4G23720, PMT1, UMAMIT27, AT2G05786, AT2G11870, AT5G16110, AT5G54240, AT5G35570, AT3G29639, HSI2, AT2G23118, AT3G52700, PECT1, AT1G43760, HA1, MIR167d, AT4G08455, AT1G62660,
AT3G17520, AT5G20260, AT4G16460, AT4G22212, U1A, AT5G09460, RABA2D, EIF3C, LOB, MEE29, MT2A, AT2G12060, AT5G44990, SNRK2.2, ABCA5, AT5G01300, NF-YC6, AT1G27200, AT5G48860, ADC2, AT2G37440, TT1, SIB2, ABIL3, CYP710A2,
AT3G01472, B70, AT4G36860, AT3G48370, UGT71C5, AT4G32950, AT1G01170, RGXT1, AT4G02110, NRT2.3, AT1G04390, emb1211, AT3G22540, COL4, AT1G35400, DGK4, AT2G28080, AT1G07830, bHLH34, AT2G15770, AT4G08134, AT3G25700, AT3G25670, SWEET8, SERK5,
AT1G66850, MYB36, AT1G56230, GA20OX2, TET13, AT1G70960, ZIP3, AT5G41050, AT3G14067, AT2G03930, AT5G52055, AT1G68430, AT1G61690, AT5G14350, AT4G08550, TTA1, AT4G28920, AT4G25920, AT5G08570, AT4G17000, AT3G22750, AT4G26630, TRM10, AT3G28780, EXL4,
AT3G24750, AT5G15480, AT5G45880, AT3G43550, HY5, AT4G11200, AT4G14990, AT2G23090, AT2G37830, FSD2, LCR5, GLR2.7, ERF53, AT5G28287, AT4G29640, AUF1, AT5G38975, AT3G22970, AT3G31312, AT2G41225, AT5G54980, AT4G06612, AT1G76110, AT2G39415, AT3G57030,
AT1G78230, AT4G36988, FLA12, MRPL11, AT1G66855, LCD1, AT3G44718, HOL1, H2AXA, AT3G45070, MAKR2, AT3G06770, AT3G46360, SEC14, TOM22-V, AT4G23760, LOG1, AT4G26483, AT5G61290, EMB175, SCRL17, AT3G20640, AT3G14855, UGD3, AT5G43930,
AT3G04350, AT5G59050, ELP, UBC22, AT4G16935, AT5G57790, AT2G32760, GA2OX2, AT5G48560, UBC31, AT3G61610, AT2G23100, MAPKKK20, AT1G67025, SHY2, AT5G50310, AT4G17670, BR6OX1, TIR1, MYB102, ADT2, CYP710A1, AT3G13000, DES-1-LIKE, AT2G15128,
TRM21, LRE, AT5G55560, SCPL11, AT1G21920, AT5G28200, ATATH8, GH9B12, TPS8, CYP71B2, CYP71A15, AT1G61890, AT5G61140, AT1G13200, AT4G39270, AT5G01230, SVL2, AT1G32820, TUA5, UMAMIT35, BBX8, WRKY49, AT5G67610, PTAC16, CPD,
AT1G66180, AT5G61670, BEE2, SWEET7, AST56, AT2G43320, AT5G07215, AT2G33170, AT4G30072, CYP82C4, AT3G13686, PPDK, CYP38, AT1G64470, EXO70D2, AGG3, POB1, AT5G27340, SDG25, GulLO7, AT1G35110, NGA2, AT3G50290, AT5G13760, Cand2,
RID2, AT5G28295, ENODL1, AT4G00420, AT5G33175, AT4G05630, AT5G32610, AT1G02810, AT2G34530, NIT1, AXS1, AT5G38000, TMT2, SWEET3, FLA7, SIAR1, RTFL17, LTP3, AT3G26490, ENODL2, UNE9, CHX21, AT2G02780, ROPGEF10, LAC8,
AT2G23440, AT3G05950, GA3OX2, AT1G28580, AT4G17900, EME1B, AT3G06670, AT3G28140, AT2G46690, BIP1, AT4G22592, MEMB11, AT3G61300, AT5G43030, AGL80, AT1G77655, AT1G11710, AT1G75710, NF-YA6, AT4G29930, FRD3, AT4G12100, SGP1, DOF2.4, AGC1.5,
RXF12, AT1G22767, AT2G17043, PRF1, AGP31, TLP10, AT2G19825, COB, U3B, BHLH101, AGL99, AT5G14500, CRK3, AT3G30690, TPPG, GLTP3, AT4G37950, SPL14, AT4G02170, NADP-ME2, CM3, AT3G01890, AT4G15960, AT4G04760, AT1G33607,
AT1G29160, AT1G68552, AT4G23390, AT2G20230, AT4G23870, CAK4, AT2G25800, WNK1, AT1G71950, RALFL31, MYB51, BRCC36A, AT4G14251, AT5G34780, CAM7, AT1G24000, AT2G41890, AT5G40460, AT5G57830, AT5G11000, PDLP6, AT5G28824, RSZ22a, RTV1, AT1G67720,
ftsh3, AT1G51090, AT5G43730, AT5G35805, AT3G45190, AT4G02030, AT5G28545, AT4G16444, AT4G07664, AT4G03740, PBF1, CHR34, FAF4, AT1G31983, MYB55, NIP4;1, AKN2, KCS10, AT1G33200, AT2G07540, AT4G25160, SEC1B, ATDOF4.2, AT2G14980, AT5G57270,
AT1G62301, AT1G52620, AT2G33960, AT5G60370, AT1G53110, AT2G30650, AT3G12915, PROPEP4, AT3G14240, AT3G50764, AT4G32460, AT2G03540, AT5G19170, PME44, AT4G09890, AT4G15990, AT1G14260, SPS2F, AT1G32930, ATG8H, AT1G51350, CPK26, ARF16, AT3G50230, AT1G23910,
AT4G36750, AT3G31430, SIP4, AT4G38030, AT5G46610, AT4G18425, AT4G35410, AT1G80120, MAM1, AT3G26460, AT5G38270, AT2G01600, AT4G12050, AT3G29460, NUDX25, LCR7, AT4G39672, CYP79C2, BGAL5, CALS1, AT5G43830, AT2G20070, MYB24, TCP24, WOX4,
YUC3, AT2G14300, CYP71B20, AT5G43620, NUDT8, DAZ2, AT5G44417, AT1G05291, AT2G02670, AT1G70790, AT1G43930, FOP1, AT3G30391, AT5G51910, AT3G10912, AT3G09085, UMAMIT46, AT1G16858, AT1G72141, RPS18C, AT4G30400, DPA4, AT5G09490, LCR33, LAG13,
AT2G04130, AT4G09190, AIR3, AT1G72220, TGA4, CAD9, AT4G15060, STN7, GRP23, AT1G16850, AT4G13220, AT1G41870, AT3G28590, AT1G21020, CYP702A6, AT5G41310, AT5G49700, DEG16, AT5G37860, AT1G05380, MIR396b, AT3G52440, AT1G75420, UGT73B2, AT1G50650,
AT3G24927, AT3G29764, AT2G16900, AT2G31110, MIR156e, AT5G02350, AGP9, HAT2, CNGC3, DIR6, TAS2, AT4G07031, PG1, AT1G51000, AT5G67460, AT4G27250, AT1G03760, AT1G63055, AT5G01280, AT5G18633, BRG3, AT2G22420, RABH1d, AT1G44760, UBC11,
PIRL5, AT4G19150, AT5G02230, AT2G22580, AT5G09960, AT4G33905, AT4G10895, AT1G48820, AT3G03855, HEMA1, AT2G31690, ZTL, AT5G50915, AT1G55760, LUL3, AT2G20670, AT1G70740, AT2G36780, AT4G15563, AT3G58430, AT5G11080, NAC6, AT1G11360, AT5G32440, AT1G30940,
AT3G18680, AT5G51790, AT5G14510, SCRL19, AT4G29270, AT5G08180, AT1G57777, CHX15, CYP94D2, AT4G18950, MLP329, AT1G29010, AT3G55566, AT2G28920, AT3G29170, AT5G41750, AT5G51880, AT5G29613, AT3G10195, AT5G60022, AT1G43765, MAPR3, PMT2, AT5G02460, AT5G34810,
AT1G75600, PUP4, AT2G04675, AT1G28002, AT1G75388, AT4G18250, AT2G32795, AT1G32670, AT4G08347, AT4G04260, AT4G08540, TCP11, GA2OX8, AT1G34230, AT1G19230, AT3G15548, AT4G00225, AT3G29430, AT4G15690, GLYI4, AT2G35615, SUC9, AT2G36255, AT5G05140, OMT1,
AT3G11590, AT1G70250, FWA, XTH2, AT1G42650, AT1G57770, XIP1, AT4G09625, YY1, AT3G49930, bZIP44, RALFL26, AT5G21280, sks18, ALDH11A3, AT5G40630, AT2G40720, AT3G50720, SCPL34, AT1G13448, FLA15, STI, AT5G48510, INO, PME2,
AT5G63225, AT2G27830, FACE2, BAG4, AT5G26010, AT2G21510, AT5G67170, ATPMEPCRB, AT5G42320, BAS1, AT3G53402, AT5G28660, AT5G59760, ERD2, AT5G52840, AT2G05645, RLP30, PROPEP3, AT4G06535, AT5G32690, AT3G09280, BBX27, AT2G35208, AT3G01260, AT1G05805,
AT3G42560, AT5G01250, AT5G20970, AT2G01818, AT3G29340, AT1G43005, J2, AT4G32285, AT3G12910, AT3G50340, AT1G07480, ACA8, RHA2B, AT5G33250, MIR2111b, AT5G39365, TCP14, AT1G14185, AT1G07135, ENODL8, AT4G09060, AT5G37710, RBP31, AT2G05820, AT5G57570,
FBH3, AT1G32045, VEL2, LNG2, AT4G24060, AT3G20015, AT3G49040, AT1G65000, AT2G07780, ATG18H, CLE12, KING1, AT5G35601, AT4G10970, AT5G20840, AT3G49520, VSP1, AT2G30940, HEMG2, AT1G48100, AT3G30150, AT5G09462, AT3G05990, AT1G33135, AT1G48230,
AT5G49140, AT1G30200, TUB1, AT3G01240, ATA27, AT3G26511, AT3G26050, PSRP3/1, AT3G15980, MUR4, AT4G10080, AT4G21930, AT1G19960, AT4G01890, 3BETAHSD/D2, AT3G01190, AT2G23690, CESA2, AT4G02090, AT3G29630, TOM40, AT5G35657, AT3G22415, AT3G55700, WNK4,
AT4G37553, AT1G76728, AT4G25845, AT4G17800, AT4G33830, FRI, AT2G20060, AG, AT2G01250, AT1G68030, MYB74, AT3G43090, DGK7, AT1G21330, AT2G32280, CIPK16, AT1G52700, AT1G52450, AT1G22160, AT5G26970, AT5G52720, MEE8, AT1G71710, NF-YC5, AT5G28180,
AT2G36885, AT5G37950, LBD32, AT1G30020, PLP1, CYP78A10, AT1G43150, AT4G13215, AT4G36610, UGT71C1, AT2G24560, NAC049, AT5G25840, ISU3, AT1G24068, YUC8, AT1G72200, AT3G30510, scpl44, AT5G28250, AT5G47330, AT5G35753, AT3G52800, CUL4, AT5G22070,
AT4G01860, LCR3, LBD26, AT2G44230, ABCC8, AT1G54640, TIP1;3, AT1G09812, AT4G07795, SQE6, AT4G30170, AT3G12710, AT2G28270, HCF152, AMT1;5, RLP38, MIR164b, AT1G32049, AT2G38255, AT3G19850, AT3G07600, FUT4, AT1G68260, AT5G51490, AT3G04990,
AT3G05165, NIG1, MEE12, AT5G05230, ACT7, AT5G22860, GPT1, BGLU1, EMB3114, AT2G40050, LTP2, BGAL8, AT4G10210, DI21, AT5G40620, LBD38, CTF2B, AT3G62499, AT4G04750, AT4G13680, AT4G30150, AT4G12140, AT1G47435, IRT1, AT2G34820,
AT5G32800, EMB2758, AT3G61160, AT2G35382, AT1G76350, BAM1, AT3G05770, SADHU1-2, HK2, AT3G22570, CIPK23, AT5G50840, AT1G47606, PHB4, PRK3, AT4G19940, WRKY14, AT5G37880, AT4G23364, AT4G17718, AT5G64552, AT1G80170, AT5G04120, AT3G27290, LBD29,
SC3, PRA1.B2, AT1G58040, AT4G05090, AT2G04810, AT5G18610, AT3G14280, APM1, AT5G52270, GSTU3, DEG3, AT5G62780, THO1, AT5G59480, ATG8E, AT5G40900, BSK1, SCRL1, AT1G35120, AT4G19800, RBP-DR1, ANAC087, AT5G42010, AT1G63230, AT1G78410,
TPS4, FKBP13, IQD12, AT2G05590, AT3G16180, DCF, AT1G20823, GulLO5, AT5G47970, AT5G56050, EXPA7, AFP3, AT1G21060, SINAT2, AT4G33420, AT3G50337, AT1G14549, AT5G49870, HK5, AT1G08315, AT4G08151, GAMMA-TIP, AT5G29031, AT5G35575, AT5G41614,
AT5G46325, AT1G23724, COX19-2, SCRL4, AT5G09850, AT5G38760, AT4G03695, AT1G53366, EXPA1, AT5G05250, ABCC2, AT3G15040, AT2G37030, RD21A, TLL1, CIPK12, AT5G57720, AT5G07730, AtSec20, AT5G56830, IAA14, TRM8, HKT1, AT5G44910, eIF6A,
AT3G51150, AT4G21920, LCR19, AT3G29185, AT3G10460, PLT2, AT4G21216, GCR1, WRKY35, MDP40, KNAT1, NAC046, AT1G30016, AT3G30885, AT1G27210, BGLU45, KRP6, UMAMIT13, bZIP, AT5G12940, AT4G27450, AT5G07820, AT2G05845, AT1G55700, AT2G35170,
AT3G17560, PAE1, AT3G42557, AT3G18170, AT1G58050, CYP71A16, AT4G29580, AT5G54200, PFK7, AT4G14060, AZG1, MP, AT5G28470, AT1G30090, AT5G14940, MLO8, AT1G35840, MYB13, AT3G11870, BRU6, AT4G06676, RIC10, AT4G09070, AK-HSDH II, AT1G23270,
AT5G50130, AT5G54400, AT1G01115, AT5G61300, IGMT5, AT1G35480, AT1G47980, SUMO3, PUM15, AT5G25625, PUX2, CPC, PDF2.5, AT3G43960, AT4G14780, AT2G25150, XCT, AT2G46140, MIR395c, AT3G43330, AT2G10480, UGT73B3, AT1G66345, AT1G10586, AT3G29620,
AT2G04135, AT3G53080, ddf2, AT2G07155, AT2G24230, AT1G80865, IQD31, AT2G11640, AT1G50470, GSTU27, AT4G06619, RABA6b, SQP1, AT1G47900, AT5G11940, GAMMA-VPE, SMAP1, AT3G22421, AT1G61660, AT5G54215, AT1G67800, AT2G27229, TCP17, AT3G25970, AT3G48180,
AT3G48460, ESP, AT5G27970, AT3G61840, AT1G30440, AT5G11010, NPQ7, AGO4, AT1G51980, AT2G11345, EXT4, BST1, AT1G75920, LHCA2, MPK5, CYP709B1, AT5G44400, AT4G28703, AT4G10860, HSP81-2, CRU3, AT1G05870, AT2G35130, AT4G22440, AT2G36440,
ST4C, AT2G22520, AT5G39600, GSL09, PDE338, SERPIN1, CCR1, AT1G41860, AT2G06400, bZIP5, AT3G12760, UGE5, AT2G28710, PIP3, XTH1, WAG1, AT4G10170, AT3G27900, AT1G28323, AT1G73210, AT1G14960, CIP7, AT5G62623, TRN1, GLYI7,
AT1G26510, AT4G05590, AT3G23160, AT5G49790, AT2G37050, AT4G17830, SOB3, AXS2, AT5G10950, HR4, AT4G01460, AT1G24010, AT4G03565, AT1G26921, HEXO3, TSF, PUCHI, AT4G39420, CYP705A13, SSI2, AT3G43146, AT5G41180, AT2G33830, SIR, AT3G30730,
AT4G18205, AT5G46874, CAF1b, AT1G35920, AT1G31720, AT1G76070, FED A, PYL2, AT1G43020, AT2G10930, AT2G07620, AT3G56277, AT3G53611, AT4G04296, AT1G33860, AT5G21100, HAM4, AGL90, AT1G43835, AT3G06210, AT4G15460, MDHAR, LRB3, PAP14, AT4G09790,
AT3G30183, TRM17, AT1G61910, AT4G17440, AT4G07917, AT4G34790, AT4G07790, AT1G69818, IAA18, AT5G66940, AT5G40690, MYB68, AT3G01880, TCP15, EXPA9, AT3G43050, AT4G24050, AT3G17350, EDM2, KCS9, HAC4, AT3G58060, AT1G12250, AT3G51020, AT1G23030,
AT1G72100, IPT1, PHT1;3, AT5G49320, AT1G01471, SQP2, AT4G17975, AT1G32190, AT3G17830, PAL1, AT5G46000, ERD7, AT4G04495, SEP1, AT4G13040, AT3G50780, AT2G23720, AT3G43890, TAS3, AT3G24130, BBX15, AT3G29252, AT1G32250, AT3G28370, AT2G18520,
AT3G03290, AT2G18970, AT3G26110, AT2G02030, BON3, AT1G16570, SNL5, AT3G13240, AT3G15534, MIF1, AT5G50460, AT5G28463, DIN4, AT3G03230, AT4G11175, AT4G33870, WRKY39, AT5G52130, AT5G63120, AT1G54720, AT1G63430, AT2G11400, GLX2-4, AT3G62270, ZFP10,
AT5G46890, AT5G07030, AT1G76140, AT2G03660, MIF3, MYB45, PSB27, UMAMIT14, AT4G19920, AT2G18560, FOLK, AT4G38860, AT4G24565, AT5G27495, MYB50, AT4G10550, CAC2, AT3G31373, CYP705A4, AT1G52100, AT3G33064, TGA7, SD2-5, PGSIP1, AT3G48570,
AT3G25640, AT1G60783, VPS60.2, AT5G34852, AT4G20362, AT5G33300, AT4G33770, AT3G16700, AT5G38790, LCR50, AT4G20470, AT5G08390, AT2G46490, AT4G39795, AT2G25220, AT3G51990, BIP3, PUB25, CLV1, MLO15, AT3G03272, AT5G50170, PAP10, CP1, AT1G07750,
AT2G04280, AT5G57710, AT3G26610, HAT14, AT1G35820, ESC, AT1G78560, AT3G51950, AT3G45180, AT3G53990, AT4G19860, SULTR1;1, AT5G28664, AT2G25510, AT2G22180, SGT1A, ALD1, AT1G11330, AT3G04470, AT5G52500, NAC042, AT5G44680, AT5G62110, AT3G01300, AT1G33950,
AT1G48870, AT2G47790, Cand3, LHCB3, GGP1, AT4G15610, AT5G66960, AT1G36740, BLH8, AT4G08652, PBP1, AT1G20480, AT5G24760, AT5G15120, AT5G66980, AT1G63550, AT3G10040, U1-70K, BBX21, AT5G02990, MPK20, AT3G26870, AT4G33960, PMEI1, AT1G17200,
CRF7, AT3G42922, MYB29, AT1G62530, AT5G48290, AT1G65780, AT3G44740, AT1G12380, AT5G42445, AT5G07940, OFP7, AT2G23680, AT4G22650, SPPL4, AT1G67510, AT1G09050, BSU1, AT1G30030, AT1G72090, CLE14, CDC2, AT2G27935, AT2G22122, AT1G06440, AT1G21395,
AT3G24513, AT1G60505, AT4G17453, AT5G38830, AT2G24625, OXP1, AT1G47380, AT3G45330, AT1G70360, AT3G29572, AT1G68630, AT3G46190, AT3G44450, APL, AT4G10630, AT1G35333, AGL96, FBS4, AT3G09980, AT2G45040, FdC2, ANAC026, UMAMIT28, HEN1, RUP2,
AT1G42450, AT1G21660, VAMP725, MIR2111a, AT5G04910, AT5G60553, AT2G16190, LCR75, AT1G28240, AT1G36980, AT1G55210, AT1G32690, ARF19, AT1G61230, AT2G13830, AT4G13620, CIPK8, AT2G41820, NAC047, AT1G47610, CYP81D6, WRKY11, AT3G25680, SARK, SLK2,
SRF6, SADHU8-1, AT1G35560, AT3G29798, AT1G13607, AT4G16024, AT3G25715, AT2G14900, AT2G34730, AT2G23093, AT2G20465, AT5G37442, AT1G33785, AT5G03640, LAC12, AT4G06549, AT4G33730, AT5G22270, AT5G02180, AT1G56480, TKI1, AT5G35240, MS2, AT1G10180, AT5G35480,
NIT2, AT1G19190, AT5G49138, RABG1, AT1G75590, INT2, GH9B9, AT1G56605, AT1G29195, CYP71, CRK1, AT3G32980, HSL1, AGL12, AT1G12667, AT5G02890, AT3G26800, SR1, AT3G33011, UGT84A2, ACA7, KASI, AXR3, RAC2, AT5G63190,
AT5G47550, CSLA02, KIPK, GIP2, AT1G08580, STT3A, AT3G61700, CES101, AT1G53780, AT5G03700, PDV1, UVR3, MUS81, AT1G31210, BGLU21, AT1G12990, TGA3, AT5G40080, IMPA-4, AT2G15750, UMAMIT4, Sadhu4-2, AT2G28400, AT5G42280, FLP1,
AT3G59310, COR27, AT5G44060, AVP1, NOF1, TOPP6, RALFL7, AT3G52565, AT3G07900, AT2G35480, AT3G51057, ABI2, AT5G64320, GLP9, PGL5, AT5G43410, AT4G17280, AT5G32975, AT3G01345, AT1G32710, AILP1, NUDX15, AT2G05220, MLO3, RGF3,
AT4G32295, AT4G25250, AT1G50660, UPB1, AT2G01700, AT2G12670, WRKY29, CYP705A33, SCRL10, HO4, AT3G24518, TTL2, RTFL8, ECR1, AIF1, AT4G05584, AT2G23300, ARI3, AT1G20600, NET1B, AT5G08520, DML1, AT4G08910, AT3G24240, THA1,
AT1G55360, AT3G08530, RR19, CSD2, NHL2, AT5G43740, AT5G01800, TFL1, SSL1, AT4G27595, AT1G38140, PAI2, P4H5, AT2G16690, AHP4, SERAT2;1, AT3G04500, EMB3108, PHB3, RSH3, AT5G28671, SGP2, AT5G55140, AT1G71020, AT1G22870,
TPPH, AT5G50361, AT5G58660, PIN3, AT5G43415, AT1G47430, AT2G22900, AT1G19900, AT1G07840, AT5G28885, AT4G01335, AT5G05130, bZIP2, AT4G27652, AT3G30803, AT2G38544, ENT7, AT1G04040, AT5G41630, NFD6, ZIP6, KAI2, LCR18, AT2G05830, AT1G23074,
AT3G42245, PRXR1, AT1G44180, AT5G07315, AT2G18370, AT5G64401, AT4G17215, XND1, AT5G08630, UGT84A1, AT2G18580, ERD10, SMO1-1, TBL42, AHP2, ML5, PLDP2, AT3G19100, AT2G42030, AT4G29960, AT4G08740, CAX1, AT2G06390, AT3G43352, AT5G33415,
AT1G51290, CIPK5, AT2G20170, PRR2, AT2G14710, PSB28, AT1G30845, SSP, LURE1.2, PTR3, BGAL12, PAP1, AT1G19086, AT2G27080, CYP705A24, CYP71B11, AT4G11030, AT3G28790, SRO1, AT3G54450, AT5G33280, CHX23, UXS5, LSH2, AT1G32280,
HB6, AT1G53070, MYB108, AT3G46340, CYCP4;2, MDO1, AT1G64380, AT1G49250, AT5G01390, NAC061, AT5G47050, AT3G02500, MPK18, ATOZI1, BBX14, AT1G74929, MIR866, AT1G64355, UMAMIT33, AT1G28395, AT1G12530, CSY1, AT2G24880, AT4G01455, MYC3,
AT2G37730, AT5G51845, PRB1, AT2G28660, SDE3, XTH31, AT2G10611, MUB1, AT2G06973, AT3G30320, AT2G37100, AT4G23080, AT3G05160, AT5G01170, ERD6, AT5G28916, CRF11, AT3G48950, AT3G13560, AT1G29640, AT1G63600, AT1G36200, PLL1, AT2G11980, GASA5,
AT1G21651, AT3G24530, AT1G22600, AT5G47480, YUC5, AT4G10200, AT1G43997, AT5G60805, INVH, MLP34, ST2A, AT3G28940, AT1G61710, AT5G24820, AT5G05280, AT5G23870, WRKY3, AT4G03876, AT4G20820, AT5G12900, AT3G26450, AT3G56770, LAZ5, SAM-2, AT5G15948,
CEP1, AT1G45120, GTR2, AT5G39490, AT1G61667, AT3G54930, CAD6, AT5G49370, AT4G15750, AT2G14843, AT1G22350, AT2G33490, AT2G10830, DRT100, AT3G06142, AT5G44574, MYB7, AT3G54570, ULT2, MIR319b, AT5G17720, AT1G66760, AT2G14793, AT3G27390, FQR1,
TPK4, FLS5, AT1G44510, DGL, CEP3, AT2G01840, AT1G62981, AT1G43030, AT5G52065, SLK1, AT3G46280, ROT3, AT1G60900, AATP1, GDU3, AT1G40104, AT4G02830, SUVH6, AT5G34880, AT4G09810, AT1G11440, AT1G71360, AT5G01720, IDD7, AT4G17765,
ABCG21, MIR395d, AtIPCS2, WRKY53, AT3G46260, ATGA2OX1, AT3G44980, SHH1, AT2G26240, UMAMIT30, scpl1, AT1G35740, AT2G11610, AT5G65166, AT1G53620, AT4G34320, FIO1, AT2G33710, NAM, ACO2, DML2, WDR5a, GRX480, AT5G04250, AT3G42316,
EDA40, AT2G22440, AT2G38905, AT1G62520, SPCH, AT5G27603, AT5G65250, AT5G38200, AT2G13910, AT5G30584, AT1G22190, AT3G02740, AT4G03816, AT2G44600, BLH2, SWEET16, CYP71B22, AT1G23201, AT4G06524, AT3G45990, AT5G25305, PIF3, ML4, AT5G10110, AT5G57000,
AT1G01540, AT5G57345, URH1, AT3G54780, AT1G19835, STP11, AT2G03570, AT1G35170, SYTD, CESA1, AT5G22315, AT3G14205, AT2G07510, AT5G28176, AT4G26385, AT1G47885, LSH9, NDR1, AT1G68440, AT1G09710, AT4G04100, AT4G12432, VLN4, AT1G21090, AT1G69900,
AT1G35537, AT1G36510, AT2G15360, AT5G50175, BGLU28, HAT22, MIR160c, AT1G12000, AT5G28830, AT2G06875, AT5G16960, AT3G04140, AT5G20110, AT2G20362, AT3G04390, AT5G57500, GATA13, MYB31, AT4G22460, AT1G34440, AT1G44050, AT2G19400, AT4G11020, GATA29, AT1G56470,
SQD2, AT2G28410, AT4G01516, AT1G44960, EXO70H7, AT4G32020, SIB1, AT2G44220, AT1G35900, AT1G26940, AT4G02340, RHS12, AT3G23085, AT5G35580, CYP96A8, AT1G42600, AT5G26912, AT1G75510, AT1G27213, AT5G65340, SEP3, AT4G03566, AT1G52870, RPL, AT5G05570,
ABI3, AT2G21655, AT3G59320, AT4G16770, AT3G51190, AT1G43897, MLO12, LCR2, AT3G13594, ROPGEF13, AT5G51520, GRXS17, AT4G10620, EML2, AT4G10465, AT1G48990, AT4G34960, AT5G34869, AT5G25102, EDA24, AT3G29187, AT2G05935, GRP3S, DABB1, AT1G43300,
AT5G57123, AT2G34150, MIR160b, AT2G01240, AT1G03890, AT5G22608, ARF6, AT2G44383, AT5G42640, ATPP2-B3, AT2G36810, AT1G07200, AT4G05585, AT1G70080, RK3, PAB1, KCS1, IAA1, AT5G36200, UBP9, AT3G28040, AT4G18260, AT2G35250, AT5G28605, HSFB3,
MTN1, SLY1, AT3G17070, AT3G02250, AT3G30110, AT1G77640, MYB30, AT3G11690, AT1G66710, AT5G20670, AT5G62580, AT5G28405, AT4G33720, LCR13, AT3G28915, AT5G42500, AT2G24960, SDR1, OBP1, AT2G26050, MIR168a, AT3G43442, AT3G50610, UMAMIT17, AT3G62097,
CYP94B1, TPPF, AT1G75620, AT1G50280, AT5G53020, CYP706A7, AT1G57790, AT3G58000, AT2G30460, AT1G51035, TEM1, SWEET11, AT3G58193, AT5G64690, LON4, CSR1, KRP2, EMB976, AT4G09649, AT1G01300, AT5G04440, AT5G57970, PIP2E, RABA5d, AT5G57330,
PGL2, AMY2, AT5G28480, DAG2, AT2G03640, AT1G77600, AT1G36570, AT4G37510, AT5G58400, AT2G48030, LINC3, AT5G33070, STP1, AT5G35960, AT1G54420, NCED4, WRKY55, WRKY15, AT5G04267, GIK, LSH4, AT2G36550, PDK1, AT1G32460, AT4G35670,
GLP4, RTFL6, AT1G67310, AT1G76510, AT5G24870, AT5G44470, IMPA-5, ATPC1, AT4G30350, AT1G05430, NUDT16, TBL18, AT3G15680, AT3G15470, AT2G46550, ATM2, AT4G15061, GH9B17, AT1G36675, AT5G59130, ADF5, FLC, AT3G08030, SPT16, AT2G09953,
AT1G33460, AT5G17200, AT2G14840, DUF6, AT1G29550, AT1G04330, PIP5K9, PPR40, AT4G10370, AT5G07420, AT2G34610, EDS5, AT5G43710, CLE21, AT3G54240, AT3G04854, LOX5, AT1G23500, AT5G14360, AT2G10940, BIN2, AT1G53190, ERF8, PRE1, AT4G37290,
PP2-A14, AT2G04036, AT5G52050, AT5G55856, AT1G50050, AT3G15700, AT4G00990, AT4G35070, ACR5, AT1G74458, PUP11, AT4G24790, PSY1R, AT5G15265, ASE1, AT5G22890, AT1G04445, AT1G19340, MYBR1, AT3G22968, AT5G57785, AT5G25290, AT3G57120, AT1G42310, AT5G29602,
AT3G15536, CAX7, AT1G22067, CRR28, AT5G13181, GA2OX6, SAP, PTAC13, AT1G17360, AT4G29700, AT2G15020, AT5G37473, ZCF61, AT5G66658, ARI14, AAP1, CNGC18, AT5G07580, AT5G58510, AT2G42060, TGA9, AT5G12920, ARP1, AT3G45243, AT4G25310,
FRO8, LBD11, AT1G60913, ACI1, AT3G09830, AT1G12665, RAD51B, AT3G50695, TUB5, AT4G03820, PLT1, AT3G27610, AT4G23030, AT1G52330, GAD3, TBL38, AT4G02610, AT4G22214, AT4G14000, HDG10, AT1G72510, AT3G07270, AGL19, EXPA12, AT1G56210,
AT4G36700, CBL9, ZIP9, AT1G04990, AT4G12490, AT2G26520, CLE27, AT5G14430, AT5G25800, AT5G40720, AGL81, BEN1, AT3G44070, AT5G19130, ABCI12, AT4G22810, WRKY56, AT3G47610, cICDH, AT5G33270, AT2G20080, AT2G18162, LINC2, IGMT1, AT3G11850,
DUR3, VPS24.2, AT1G30475, PLDGAMMA1, ML2, AT4G03810, AT5G57610, ABCG32, AT1G14240, AT1G52696, AT5G37520, BR6OX2, MLP168, AT4G08655, AT5MAT, AT2G34120, AT2G18360, AT4G26255, MLO2, AAP2, AT1G10380, SVL1, AT2G10340, MIR158b, AT4G20180,
WRKY40, AT3G15240, AT5G20736, AT5G52280, AT4G16195, GPK1, EXP3, AT5G43670, AT4G19970, AT5G08220, CIP1, PLA2-ALPHA, AT5G05450, ELF8, AT2G14760, AT5G35608, AT3G46904, MYB43, AT5G28150, AGP4, UEV1D-4, PDF1.3, GUN1, AT5G57150, CAM1,
OFP1, AT5G37970, AT5G03510, HB33, WRKY24, MEE34, AT4G37690, AT3G04997, AT1G51802, AT1G53460, CYP96A1, ABO3, AT5G39480, AT4G19980, AT5G46120, At17.1, AT5G52145, AT2G17000, AT4G30230, DBP1, AT4G19750, VIP4, AT2G40570, AT1G45760, CYP71B18,
AT2G12000, SAUR9, AT1G68360, TCP10, AT3G55680, AT4G18670, AT3G27590, AT3G19340, HAT1, AT3G45800, AT4G12410, AT2G37200, AT3G16930, LSU3, AT5G33310, AT1G52680, AT4G09880, AT2G22060, AT1G14470, AT4G28940, AT4G38080, ALE1, WRKY65, AT4G26485, GME,
NAK, AT1G73620, AT2G21235, MIR397b, CYTC-1, AT5G12980, AT5G01320, CIP111, AT4G06646, AT1G13310, AT5G23665, AT2G01480, AT5G11460, SOB5, AT5G28280, TBL23, HA2, ERF12, EMF1, AT3G15970, AT4G23670, PP2A, EXPA15, AT3G13610, AT1G66235,
CIPK17, TCP3, AT4G01140, HFR1, AT1G12080, AGL26, AT1G28160, AT3G03270, AT2G16385, AT1G13670, AT5G05282, AT2G44798, SCL8, AT4G07770, AT2G03560, CP33, CRCK3, AT3G45080, AT1G64385, AT3G07660, AT3G28170, NIA2, AT1G32680, AT5G58412, BGAL4,
GRF3, CKL6, AT3G24790, AT1G12540, AT4G04730, AT1G29270, CAM8, AT5G45095, MAKR6, AT4G34600, OFP6, ATHB13, AT5G22810, BETA-VPE, AT4G04077, AT5G05090, DA1, AT3G25600, AT2G32020, AT5G62620, AT5G26286, AT4G19720, AT3G30310, AT5G22310, DOF1,
AT5G67020, AT1G69523, AT1G59725, AT3G28412, PPI2, CYSD2, ABI1, AT5G24260, AT3G51670, AT4G12530, AT5G50220, AT5G44050, AT5G28672, JAG, AT1G69160, AT3G32050, AT3G27283, AT1G11185, AT5G05598, AT1G05320, AT2G12340, AT2G28040, AT1G05170, AT1G80130, AT4G32105,
AT2G27430, HL, LCR83, LCR11, CYCD6;1, AZI1, AT5G17440, JAL22, AAE12, SWEET4, AGP7, RLP20, AT2G33160, OSB3, AT3G43990, AT5G53940, GDPD2, AT3G50040, AT2G34110, ABCG13, AT5G19630, AT1G22120, AT1G65920, AT3G21933, AT2G17960,
AT4G19760, AT3G13740, AT4G27300, WRKY61, AT4G20390, TLP1, AIM1, PDIL1-2, ASPG1, AT4G14020, AT5G28468, SKU5, AT5G36980, AT5G42660, AT4G28460, LNG1, AT1G77330, SULTR1;3, AT1G70970, AT5G28980, AtIPCS1, MYB111, AT2G20110, AT2G32750, EXPA24,
AT3G47980, AT2G16540, AT2G10590, MAP1D, JAL23, HCA2, AT2G18090, UGT84B2, ZW18, AT2G01580, SHM1, AT1G49090, AT2G17940, eIFiso4G2, AGP21, SUC5, UBC10, FRA8, CDKD1;1, AT4G39345, AT5G56040, AT1G24062, GA2OX4, CYP705A1, TIP3;1,
GSTU8, AT1G57670, AT5G23750, RTFL16, AT4G06700, AT2G05290, scpl48, AT3G47400, AT1G30690, PAP2, AT4G23740, AT4G24310, AT2G28580, MPI7, BBM, AT4G31680, AT5G42223, AT1G53080, RFR1, AT4G22610, AL1, RAP2.10, PIRL3, AT4G24100, TAG1,
AT4G18380, AT1G33090, AT3G56370, AT2G13180, OEP16-1, AT1G41770, AT4G17810, AT3G12835, AT4G36230, YUC6, AT3G62570, IAA28, RR24, AT5G25930, CYP71B27, AT4G28085, AT3G18282, XTH18, AT2G35859, AT5G66310, HDG8, AT5G21950, AT5G53144, BGLU18, LCR26,
AT1G50750, AT3G54800, RBP1, AT3G32040, HB17, AT1G31530, AT1G02350, AT5G05070, AT1G21738, WRKY27, TEL1, AT2G28010, CHAL, AT1G36310, PGSIP7, AT5G56200, AT2G34000, AT1G65485
